Fissured tongue
Homo sapiens, Enrichr library Jensen DISEASES

Set type: genes associated with a disease
Resource: http://diseases.jensenlab.org/

Genes (9):
- ECEL1 (endothelin converting enzyme like 1)
- IL36RN (interleukin 36 receptor antagonist)
- KRT6A (keratin 6A)
- GLYAT (glycine-N-acyltransferase)
- TNNT3 (troponin T3, fast skeletal type)
- TNNI2 (troponin I2, fast skeletal type)
- BRD9 (bromodomain containing 9)
- KRT6B (keratin 6B)
- WHRN (whirlin)
